GO term: intracellularly cyclic nucleotide-activated monoatomic cation channel activity
Species: Aspergillus nidulans FGSC A4
Database: Gene Ontology annotations
Description: Enables the transmembrane transfer of a monoatomic cation by a channel that opens when intracellular cyclic nucleotide has been bound by the channel complex or one of its constituent parts.
Identifier: GO:0005221
Synonyms: intracellular cyclic nucleotide activated monoatomic cation channel activity; intracellular cyclic nucleotide-activated monoatomic cation channel activity
Parent terms: is a intracellularly ligand-gated monoatomic ion channel activity; is a cyclic nucleotide-activated monoatomic ion channel activity; is a ligand-gated monoatomic cation channel activity
Aspect: molecular function
Evidence codes: IEA electronic annotation

Genes annotated directly (1):
- ANIA_04510 (protein fbxA): enables, IEA
